homing of group II introns
Saccharomyces cerevisiae S288C, Gene Ontology annotations

Lateral transfer of a group II intron to a homologous allele that lacks the intron, mediated by a site-specific endonuclease encoded within the mobile intron; group II introns are self-splicing introns with a conserved secondary structure.

Identifier: GO:0006315
Parent terms: is a intron homing
Aspect: biological process
Evidence codes: IBA biological aspect of ancestor; IDA direct assay

Genes annotated directly (2):
- AI1 (intron-encoded reverse transcriptase aI1): involved in, IDA PMID:11687644; IBA
- AI2 (intron-encoded reverse transcriptase aI2): involved in, IBA
